# AGE-RAGE signaling pathway in diabetic complications

Organism: Rattus norvegicus
Source: miEAA, KEGG mature

microRNAs (33):
- rno-miR-17-5p
- rno-miR-338-3p
- rno-miR-98-5p
- rno-miR-1-3p
- rno-miR-24-3p
- rno-miR-146a-5p
- rno-miR-124-3p
- rno-miR-221-3p
- rno-miR-9a-5p
- rno-miR-30c-1-3p
- rno-miR-221-5p
- rno-miR-27b-3p
- rno-miR-190a-5p
- rno-miR-15b-5p
- rno-miR-19b-3p
- rno-miR-203a-3p
- rno-miR-25-3p
- rno-miR-150-5p
- rno-miR-26b-5p
- rno-miR-155-5p
- rno-miR-92b-3p
- rno-miR-21-5p
- rno-miR-200a-3p
- rno-miR-322-5p
- rno-miR-29a-3p
- rno-let-7a-5p
- rno-miR-16-5p
- rno-miR-222-3p
- rno-miR-29b-3p
- rno-miR-350
- rno-miR-384-5p
- rno-miR-290
- rno-miR-34a-5p
